# LIN28A (lin-28 RNA binding posttranscriptional regulator A)

Organism: Homo sapiens
Source: ChEA3 tissue library, pancreas
Content: genes co-expressed with the factor in samples of this tissue

Co-expressed genes (300):
ZFP42, CPN1, OTX2, GLDC, FBN3, COL4A6, MYL3, SLC7A3, AMOT, NR6A1, ADAMTS19, CDH2, PRTG, PRSS35, SLC2A3, SPMIP5, NMRK2, MYL7, TLN2, SOX11, IGF2BP1, FZD5, KDM6A, PTPN5, ACTC1,
TEAD2, ZNF286A, PABPC4L, ARL5B, TMSB15A, PLEKHA8, TRIM71, GJA1, SYTL5, MTTP, LAMA1, RP11-415I12.2, CDH6, TET1, DPY19L3, TBX20, KDM5B, CSRP2, MEX3A, KEL, CBX2, IPO5P1, SALL4, LIN28B, NPPB,
HIC2, FREM2, SP8, NLGN4X, APELA, B3GALT1, FLRT3, TYRO3, ZNF560, MSANTD3-TMEFF1, TUBB3, SPHKAP, TRIM24, RPS3AP42, PTPN13, TGIF2, FZD7, ADGRL3, PCDHB2, LRP2, COL26A1, CLDN19, GPR161, COL4A5, HEPH,
LRRN4, COL25A1, SINHCAF, NUAK1, CCKBR, OR5E1P, GPC2, DIPK2A, LYPD6B, ADAMTS16, DBN1, VRTN, PCDHB5, CLDN6, NREP, GATA6, LRRN1, BMP10, MDK, ARID3B, TSPAN6, UGT3A1, CAVIN4, DPYSL3, AC104131.1,
FRAS1, PURG, ACVR2B, SVOPL, TMEFF1, ZNF48, CCDC141, FOXA1, IGLON5, FAT3, APOE, SERPINH1, CRYM, KIT, LYPD6, SLC7A7, PGAM1P9, NDUFB11P1, NPY1R, NTS, TTC6, MYH10, RP11-643A5.1, TUBB2B, ISX,
AASS, EPHA6, HTR1E, RAB11FIP4, PTN, CAMK2D, CYP4X1, DUSP9, SCUBE3, UNC13C, ARHGAP42, PAPSS1, PROKR1, FGFR2, MFAP2, F2, GUCY1A2, SMO, AFF2, ZNF738, PDGFRA, MACROH2A2, MYCN, NXPH2, GRIP1,
KCNH5, THSD7B, DCAF12L2, NIPSNAP1, ACTA1, SLC30A10, UNC93A, LAMB1, SOX4, VWCE, OR5P1P, CDX2, ENC1, GUCA1A, GAL3ST3, CCNJ, SSC4D, PTPRG, ANGPT2, RAD1P2, RELN, PARD6G, CGA, ADGRL2, PCDHGB4,
TRPC4, PMEL, LEFTY2, ADAMTS7, SBK1, SMTNL2, ANKRD1, GTF2IP4, AGPAT4, PLPPR3, E2F5, MAGED4B, GYG2, ASH2L, PXDN, TBX22, ZNF532, FIGNL2, SELENOP, DNMT3A, LHFPL1, DLL1, PRKAB2, ST8SIA2, ADH5,
ADAMTS9, ENAH, ROR2, NINL, BMP2, PLA2G12B, RCN2, FBLN1, PCDH15, SPSB4, TRABD2B, HYCC1, YPEL4, C5, RARB, LYPD1, OR5P3, SMARCAD1, PROM1, DGKK, CNTN6, FZD4, CNN3, IGDCC4, AGO1,
ACSS3, FBN2, ADGRF2P, KLHL23, ANOS1, CCND2, ARID3A, ZNF260, FZD2, SMIM10L2A, EMID1, CBS, CTD-2342I9.1, NAALAD2, ELAPOR2, MICOS10P4, CNTNAP4, STK26, GLYATL1, IDH1, BNIP3P9, P3H1, MARCKSL1, QPRT, SLITRK2,
JAG1, ADGRA3, LDHB, GATA4, N4BP2, FAM184A, CRLS1, PRICKLE1, TMEM98, OLFML3, GDF6, ZBTB39, FSHR, RP11-350D17.3, CYP26A1, EFNB2, CCDC8, CD276, FZD8, LRRC1, ZNF730, FN1, SPANXN2, HNRNPLL, AKR1D1,
KDM1A, FLRT2, ARHGAP42P2, SERINC5, GPC3, FAM162B, HAPLN1, PLEKHG4B, MAGEA5P, SHF, PTPRD, H3C12, KLHL7, AMHR2, TMTC4, IGSF3, CPXM1, DCHS1, PANK1, SLIT3, ADD3, SKIL, DSC2, NNAT, TSGA10IP
